# Noonan syndrome 7

Organism: Mus musculus
Source: Alliance of Genome Resources disease annotations
Evidence codes: IEA electronic annotation

A Noonan syndrome that has material basis in heterozygous mutation in the BRAF gene.

Associated genes (1):
- Braf (B-Raf proto-oncogene, serine/threonine kinase): implicated via orthology, IEA based on BRAF (Hsa)

Identifier: DOID:0060585
Synonyms: NS7
Parent terms: is a autosomal dominant disease; is a Noonan syndrome
